Organism: Homo sapiens
Source: ChEA3 tissue library, lung
Content: genes co-expressed with the factor in samples of this tissue

Co-expressed genes (300):
RP11-97F8.1 DEFB133 ZNF736P1Y RPS3P1 RP11-585K6.2 AC080002.1 AC027612.1 AC007387.2 RP11-113K21.1 CTD-2623N2.3 RPL23AP17 TRMT112P1 HSPE1P2 RPL29P12 RP5-882O7.1 RP11-775L16.1 AC007325.1 XRCC6P1 RP11-485M7.1 SLC10A1 AC066692.3 MS4A5 RP11-738O11.13 PTCHD3P2 SMCO1
RPL23AP15 CH17-333M13.1 RPL23AP61 RPL32P33 RP11-544A12.5 RP11-298A10.1 RP5-1174J21.1 KLF2P1 COX4I1P2 RMC1 LAIR2 LCE1A IGKV1D-42 OFD1P6Y CACNG1 AC073072.1 UNC119 KRT17P5 RP11-114G11.3 CTD-2036J7.1 SLC22A24 CTD-3006G17.2 AC004967.7 RP3-369A17.2 RP11-1094M14.1
AC073072.7 AC131263.1 EEF1GP3 UBAC1 STK33P1 RPS8P6 RP11-218F4.2 EVX2 PMP2 RP11-548B3.3 MKRN2OS CCL28 AC087163.2 RDM1 SLC17A7 GRID1 RP11-156G14.6 VSTM2B CFAP96 GFRAL RPL23AP41 GPR26 CTCF HGFAC AC008280.1
RBM4 TERB2 RP11-630I5.1 AL358852.1 RP11-744K17.8 NOTO MCF2 RP11-466F5.6 MCRIP2P1 USP9YP3 MAP1LC3C ADAM1B FAM78B ARHGAP42P5 RPL23AP3 OR7E46P RPL21P111 RARRES2P1 TAS2R13 GOLGA8Q SYNPR HNRNPA1P4 RPL21P1 ARHGDIG AL353662.1
RPL21P17 CTD-2542C24.2 TPM4P1 CDCA7 PIWIL1 GUSBP5 RPL17P22 SLC23A3 GOLGA8IP CYP4F30P CENPM CDH18 RPL23AP78 NECTIN4-AS1 CAPZB FNBP1P1 MGAT4EP CNPY1 BAHD1 DGKB IGHVII-28-2 PLA2G2D RP11-307O1.1 ARIH2OS MYL10
CTD-3092A11.1 RP11-587D21.1 RGS9 TTYH2 PDILT CLDND1 DPM3 ZIK1P1 RP1-140K8.2 CTB-167G5.6 RP11-10G12.1 FGF22 RP11-111F16.2 HSFY1 CCNG1 LRRC3 DCX RPL9P7 RP11-289I10.2 MPST MTND1P10 NR1I3 ASMT HSPE1P6 TERB1
ATG14 RP11-606M12.1 TENT4B MED28P7 IRF2BP1 RPS15P5 TMCO2 RP11-365F18.3 RP11-215A21.2 RP5-1028K7.3 MXI1 BNIP3P28 LLGL2 ARID4A KCNA7 WNK4 GALNTL5 AL596220.1 CD80 GOLGA6L1 RP11-567M21.3 RPL21P40 ZNF326 GRIA2 RP1-261D10.1
AC008759.1 B3GALT1 MT2P1 RPL23AP43 FADS6 MTND2P12 MIOX CELA3B AC073551.1 RP11-405L18.4 SMIM35 AC009245.3 C19orf44 RP11-120J4.1 ANAPC15 ELAVL2 RP11-20O24.1 GJD4 DAZ1 NANOGP1 MRPL45P1 DAZ4 CHD5 ARL5C GPR61
ZNF484 CAGE1 UBE2Q2P2 ZKSCAN7 RP11-551L14.4 CABP1 PNLIPRP1 SH3GL3 CDH12 RPL21P106 RP11-129B9.1 IGHVII-23-1 RP1-223H12.5 NRG4 METRNL MYO3A MLXIPL B3GNT6 ZNF157 CTC-278L1.1 MDS2 ZNF71 UCHL5 NANOGNB KIF5C
RP11-156F23.2 DENND4C PPIL3 NGB RP11-760D2.13 PPP1R1C MARCHF3 DAZ2 CCDC81 RP11-321C24.4 RPL21P39 RPL31P49 ZNF20 RP1-283E3.4 ARMC7 PSMC1P2 RP13-580B18.1 FERD3L ZNF461 TMEM105 DMC1 SLC35E2A RP5-859M6.1 ETF1P2 C1orf167
MTND4P30 AL132640.1 RP13-198D9.4 RP11-231P20.6 OFCC1 PARD6G RPS19P1 NLRP5 SLC17A6 RP11-32B5.1 LRRC34 RP11-546B8.5 CRYBB1 PCDHA9 CYCSP46 RPL17P1 CCNT1 RP3-477M7.6 TMEM145 RP11-59K5.1 RP11-339B9.1 AC093162.3 HMGB1P15 AC068831.11 AC098817.5
HSPE1P20 RPL17P37 MYOM3 CH17-60O17.11 IGHVII-44-2D YTHDF2P1 KPTN MEA1 HNF1A NDE1P2 HSCB THPO FRS3 RP11-317B17.3 TCTN2 RPL35P4 ADAMTS7P4 RP11-778D9.4 RP11-44D5.1 IDO2 ATP1A4 PRKCB VTI1BP4 EIF5AP4 AF196972.3

Transcription factor: PAX4 (paired box 4)
